Organism: Homo sapiens
Source: miEAA, GO Annotations indirect mature

microRNAs (144):
- hsa-miR-186-5p
- hsa-miR-7-1-3p
- hsa-miR-20b-5p
- hsa-miR-181d-5p
- hsa-miR-100-5p
- hsa-miR-302b-5p
- hsa-miR-155-5p
- hsa-miR-448
- hsa-miR-183-5p
- hsa-miR-148a-3p
- hsa-miR-221-3p
- hsa-miR-452-5p
- hsa-miR-32-5p
- hsa-miR-125b-2-3p
- hsa-miR-181c-5p
- hsa-miR-514a-3p
- hsa-miR-567
- hsa-miR-29a-3p
- hsa-miR-1257
- hsa-miR-4676-3p
- hsa-miR-3065-5p
- hsa-miR-4731-3p
- hsa-let-7d-5p
- hsa-miR-3924
- hsa-miR-1-3p
- hsa-miR-93-3p
- hsa-miR-29b-3p
- hsa-miR-297
- hsa-miR-27a-3p
- hsa-miR-6735-3p
- hsa-miR-675-3p
- hsa-miR-148b-3p
- hsa-miR-92a-3p
- hsa-miR-181a-5p
- hsa-miR-130b-5p
- hsa-miR-1304-3p
- hsa-let-7i-5p
- hsa-miR-192-5p
- hsa-miR-3615
- hsa-miR-27b-3p
- hsa-miR-5011-5p
- hsa-miR-10a-5p
- hsa-miR-5579-5p
- hsa-miR-3914
- hsa-miR-378a-3p
- hsa-miR-5688
- hsa-miR-6840-3p
- hsa-miR-5088-5p
- hsa-miR-19b-3p
- hsa-miR-19b-1-5p
- hsa-miR-193b-3p
- hsa-miR-2355-5p
- hsa-miR-125b-1-3p
- hsa-miR-26b-5p
- hsa-miR-490-5p
- hsa-miR-302d-5p
- hsa-miR-93-5p
- hsa-miR-4772-3p
- hsa-miR-130a-3p
- hsa-miR-3529-3p
- hsa-miR-25-3p
- hsa-miR-7107-5p
- hsa-miR-6787-3p
- hsa-miR-106b-5p
- hsa-miR-203a-5p
- hsa-miR-335-5p
- hsa-miR-380-3p
- hsa-miR-331-5p
- hsa-miR-4721
- hsa-miR-4501
- hsa-miR-1277-5p
- hsa-miR-4768-5p
- hsa-miR-4753-5p
- hsa-miR-18a-5p
- hsa-miR-550b-3p
- hsa-miR-493-5p
- hsa-miR-7-5p
- hsa-miR-21-5p
- hsa-miR-135b-5p
- hsa-miR-4427
- hsa-miR-519d-3p
- hsa-miR-411-3p
- hsa-miR-2467-3p
- hsa-miR-1234-3p
- hsa-miR-511-3p
- hsa-miR-4457
- hsa-miR-634
- hsa-miR-514b-3p
- hsa-miR-6736-3p
- hsa-miR-103a-2-5p
- hsa-miR-128-3p
- hsa-miR-9-5p
- hsa-miR-4474-5p
- hsa-miR-92b-3p
- hsa-miR-7110-3p
- hsa-miR-122-5p
- hsa-miR-6817-3p
- hsa-miR-200b-3p
- hsa-miR-6890-3p
- hsa-miR-20a-5p
- hsa-miR-4753-3p
- hsa-miR-140-3p
- hsa-miR-223-5p
- hsa-miR-135a-5p
- hsa-miR-7-2-3p
- hsa-miR-4517
- hsa-miR-6800-3p
- hsa-miR-4678
- hsa-miR-6083
- hsa-miR-4801
- hsa-miR-320a-3p
- hsa-miR-215-5p
- hsa-miR-181b-5p
- hsa-miR-6833-3p
- hsa-miR-100-3p
- hsa-miR-5583-3p
- hsa-miR-586
- hsa-miR-5580-3p
- hsa-miR-492
- hsa-miR-548c-3p
- hsa-miR-423-5p
- hsa-miR-200c-3p
- hsa-miR-6873-3p
- hsa-miR-5585-3p
- hsa-miR-429
- hsa-miR-4716-5p
- hsa-miR-302c-3p
- hsa-miR-3922-5p
- hsa-miR-4724-5p
- hsa-miR-19a-3p
- hsa-miR-17-5p
- hsa-miR-495-3p
- hsa-miR-190a-3p
- hsa-miR-153-3p
- hsa-miR-4693-5p
- hsa-miR-125b-5p
- hsa-miR-6809-3p
- hsa-miR-129-5p
- hsa-miR-379-3p
- hsa-miR-892c-3p
- hsa-miR-3613-3p
- hsa-miR-4635
- hsa-miR-4495
- hsa-miR-6867-5p

microRNA set: lung alveolus development (GO:0048286)
